GeneRIF Biological Term Annotations
Organism: Homo sapiens
Source: Harmonizome
Statements describing functions of genes distilled from biomedical publications

SH2D1A, SLAMF1 (cd150mediated)
THRA, THRB (thralpha1)
ALOX5AP, DICER1, DPP10, KEAP1, PILRA, RPL10 (sittingdrop)
AR, EGFR, LALBA (justifies)
EXOC2, RALB, TBK1 (ralbsec5)
BIRC5, DNMT3A, KLRB1, MIR146A, PRKCE, TREM1 (th1cell)
AURKA, FRY, PLK1, STK3, STK38 (fry; furry homolog (Drosophila).  (NCBI Entrez Gene Database, 10129))
CCR5, CXCR4 (competitions)
NOS3, NRG1, RET (cvs)
CELF6, MYB (enhancerdependent)
MDC1, MRE11, NBN, RAD50 (mdc1dependent)
EXO1, SEC23B (e109k)
AVP, LMO2, NOS2 (sstudies)
PMAIP1, RB1 (prbe2f1dependent)
ADD1, APP, CDK2AP1, NFKB1, SNCA, SOD1 (noncell)
PDCD2, PDCD2L (pdcd2c)
DLC1, TNS2 (startgap1)
RB1, TP53 (hvs)
ATR, BRCA1, NBN (malignances)
CEBPA, STAT5A (stat5induced)
BAG2, MAPKAPK2 (mapkap2)
HBA2, MTHFR (setif)
EGFR, MMP9, NEWENTRY, TIMP1 (resectability)
SLC12A1, SLC12A2, SLC12A5, SLC12A7, SOD1 (kcc2)
CASP3, EGR1, GAST, HNF1A, MIR506, SLC4A2 (ae2)
AURKA, EIF4E, SNCA, SPOP (depicting)
PPARD, PPARG (ppargammadelta)
ADAR, TNPO1 (rnasensitive)
F10, F2, F5 (prothrombinactivating)
AKT1, HTRA2, SYK, XIAP (htra2dependent)
